Organism: Danio rerio
Source: FishEnrichr library GO Biological Process 2018
Set type: genes annotated to a Gene Ontology biological process

Genes (30):
acvr1l bmper cad cnpy1 dab2 dll4 dusp6 flt4 foxc1a fstl1a fstl1b gdf6a hif1an hspa8 htra1a nrp1a nrp1b nrp2a nrp2b ptpro rerea shha smoc2 spred1 spry4
tfap2b tmem204 twsg1b vhl zdhhc13

Gene list: regulation of cellular response to growth factor stimulus (GO:0090287)
